# Regulation of gene expression in late stage (branching morphogenesis) pancreatic bud precursor cells

Organism: Homo sapiens
Source: miEAA, miRPathDB Reactome mature

microRNAs (11):
hsa-miR-194-5p, hsa-miR-200b-3p, hsa-miR-200c-3p, hsa-miR-2681-5p, hsa-miR-30a-3p, hsa-miR-429, hsa-miR-499a-3p, hsa-miR-499b-3p, hsa-miR-555, hsa-miR-9-3p, hsa-miR-92a-3p
